cell growth mode switching, monopolar to bipolar
Schizosaccharomyces pombe, Gene Ontology annotations

The process in which a cell switches from monopolar cell growth to bipolar cell growth.

Identifier: GO:0051523
Parent terms: is a establishment of bipolar cell polarity; is a regulation of direction of cell growth
Aspect: biological process
Evidence codes: IMP mutant phenotype

Genes annotated directly (7):
- syt22 (guanyl-nucleotide exchange factor): involved in, IMP PMID:19431238
- ucp3 (GTPase-activating protein Ucp3): involved in, IMP PMID:21107719
- kin1 (MARK/PAR-1 kinase Kin1): involved in, IMP PMID:14596912
- ssp1 (calcium/calmodulin-dependent (CaMKK) protein kinase Ssp1): involved in, IMP PMID:10233158; IMP PMID:7628434
- arf6 (ADP-ribosylation factor-like protein Arf6): involved in, IMP PMID:18060866
- rgf1 (RhoGEF family guanine nucleotide exchange factor Rgf1): involved in, IMP PMID:16421249
- tea3 (cell end marker Tea3): involved in, IMP PMID:14663827
